Compound: SB220025
Species: Homo sapiens
Database: Probes & Drugs

Targets (43):
- CIT (citron rho-interacting serine/threonine kinase): inhibitor; biochemical pActivity 6.09
- CLK2 (CDC like kinase 2): biochemical pActivity 5.9
- CLK4 (CDC like kinase 4): biochemical pActivity 6.0
- CSNK1A1 (casein kinase 1 alpha 1): inhibitor; biochemical pActivity 7.7
- CSNK1D (casein kinase 1 delta): inhibitor; biochemical pActivity 8.79
- CSNK1E (casein kinase 1 epsilon): inhibitor; biochemical pActivity 8.6
- CSNK1G2 (casein kinase 1 gamma 2): biochemical pActivity 5.5
- CSNK2A1 (casein kinase 2 alpha 1): biochemical pActivity 6.1
- DDR1 (discoidin domain receptor tyrosine kinase 1): inhibitor; biochemical pActivity 5.87
- DYRK3 (dual specificity tyrosine phosphorylation regulated kinase 3): biochemical pActivity 5.7
- ERBB4 (erb-b2 receptor tyrosine kinase 4): biochemical pActivity 5.6
- FBXO3 (F-box protein 3): biochemical pActivity 4.8
- FLT4 (fms related receptor tyrosine kinase 4): biochemical pActivity 5.2
- GSK3A (glycogen synthase kinase 3 alpha): biochemical pActivity 5.6
- IRAK1 (interleukin 1 receptor associated kinase 1): biochemical pActivity 5.2
- KDR (kinase insert domain receptor): biochemical pActivity 5.3
- LCK (LCK proto-oncogene, Src family tyrosine kinase): biochemical pActivity 6.9
- LIMK1 (LIM domain kinase 1): biochemical pActivity 6.1
- LYN (LYN proto-oncogene, Src family tyrosine kinase): biochemical pActivity 6.5
- MAP4K4 (mitogen-activated protein kinase kinase kinase kinase 4): biochemical pActivity 6.1
- MAP4K5 (mitogen-activated protein kinase kinase kinase kinase 5): biochemical pActivity 6.3
- MAPK1 (mitogen-activated protein kinase 1): inhibitor; biochemical pActivity 5.11
- MAPK11 (mitogen-activated protein kinase 11): biochemical pActivity 7.47
- MAPK12 (mitogen-activated protein kinase 12): biochemical pActivity 7.47
- MAPK13 (mitogen-activated protein kinase 13): biochemical pActivity 7.47
- MAPK14 (mitogen-activated protein kinase 14): inhibitor; biochemical pActivity 7.72
- MAPK9 (mitogen-activated protein kinase 9): biochemical pActivity 5.6
- MAPKAPK2 (MAPK activated protein kinase 2): inhibitor; biochemical pActivity 8.49
- MELK (maternal embryonic leucine zipper kinase): biochemical pActivity 6.1
- MINK1 (misshapen like kinase 1): biochemical pActivity 5.9
- NLK (nemo like kinase): inhibitor; biochemical pActivity 6.49
- PIM1 (Pim-1 proto-oncogene, serine/threonine kinase): biochemical pActivity 6.0
- PRKACA (protein kinase cAMP-activated catalytic subunit alpha): biochemical pActivity 5.8
- PRKCA (protein kinase C alpha): inhibitor; biochemical pActivity 5.63
- PRKCG (protein kinase C gamma): biochemical pActivity 5.2
- PRKD2 (protein kinase D2): inhibitor; biochemical pActivity 6.02
- PRKD3 (protein kinase D3): inhibitor; biochemical pActivity 5.85
- RET (ret proto-oncogene): biochemical pActivity 5.9
- RIPK2 (receptor interacting serine/threonine kinase 2): inhibitor; biochemical pActivity 7.17; cellular pActivity 6.16
- SGK2 (serum/glucocorticoid regulated kinase 2): biochemical pActivity 5.2
- SIK3 (SIK family kinase 3): inhibitor; biochemical pActivity 5.94
- STK3 (serine/threonine kinase 3): biochemical pActivity 5.5
- TNIK (TRAF2 and NCK interacting kinase): inhibitor; biochemical pActivity 5.79
